Golgi vesicle transport (GO:0048193)
Caenorhabditis elegans, WormEnrichr library GO Biological Process GeneRIF

Set type: genes linked to the term through PubMed papers that mention both

Genes (13):
lrk-1, unc-23, maa-1, tbc-8, ric-19, hsp-1, cccp-1, unc-108, nstp-5, eat-17, hid-1, ccm-3, unc-46
